GO term: proteasome assembly
Species: Canis lupus familiaris
Database: Gene Ontology annotations
Description: The aggregation, arrangement and bonding together of a mature, active proteasome complex.
Identifier: GO:0043248
Synonyms: proteasome complex assembly; proteasome maturation
Parent terms: is a protein-containing complex assembly
Child terms with annotated genes: proteasome regulatory particle assembly (2); proteasome core complex assembly (1)
Aspect: biological process
Evidence codes: IBA biological aspect of ancestor; IEA electronic annotation

Genes annotated directly (1):
- PSMG2 (proteasome assembly chaperone 2): involved in, IBA; IEA

Genes annotated directly: involved in, IEA; IBA (5):
A0A8I3NS06 A0A8I3NQH0 A0A8I3MH03 LOC119876205 A0A8I3PL04

Genes annotated directly: involved in, IEA (9):
A0A8I3Q3D9, A0A8I3RT57, ECPAS, LOC610717, OTUD6B, PSMD11, PSMG3, PSMG4, SEM1

Further genes annotated to more specific terms (2):
- PSMD9 (proteasome 26S subunit, non-ATPase 9)
- PSMD10 (proteasome 26S subunit, non-ATPase 10)
